GO term: carbohydrate derivative metabolic process
Species: Canis lupus familiaris
Database: Gene Ontology annotations
Description: The chemical reactions and pathways involving carbohydrate derivative.
Identifier: GO:1901135
Synonyms: carbohydrate derivative metabolism
Parent terms: is a metabolic process
Child terms with annotated genes: fructose 6-phosphate metabolic process (9); fructose 2,6-bisphosphate metabolic process (4); aminoglycan metabolic process (53); amino sugar metabolic process (35); pentose-phosphate shunt, oxidative branch (4); glycoprotein metabolic process (262); nucleoside metabolic process (35); nucleotide-sugar metabolic process (34); 2'-deoxyribonucleotide metabolic process (31); glycoside metabolic process (8); glyceraldehyde-3-phosphate metabolic process (8); ribose phosphate metabolic process (289); fructose 1,6-bisphosphate metabolic process (8); beta-D-galactose catabolic process via UDP-galactose, Leloir pathway (4); glucose 6-phosphate metabolic process (21); D-xylulose 5-phosphate metabolic process (1); alditol phosphate metabolic process (12); carbohydrate derivative catabolic process (184); carbohydrate derivative biosynthetic process (472); liposaccharide metabolic process (77)
Aspect: biological process
Further genes annotated only to more specific terms: 731
Evidence codes: IEA electronic annotation

Genes annotated directly: involved in, IEA (14):
GPI DNPH1 OGA B4GALNT1 HEXA DCK B4GALNT2 HK3 HEXB GFPT1 DGUOK GFPT2 GCKR A0A8I3MNX6
